Organism: Homo sapiens
Source: Harmonizome dataset KEGG Pathways
Set type: pathway
Association: protein-pathway associations from curated pathways
Measurement: association by literature curation

Genes (31):
CYP2E1 PLA2G2D CYP3A7 AKR1B10 HSD3B7 PLA2G4A RDH11 ALOX5 CYP2C19 RDH12 PLA2G1B CYP2J2 CYP2C8 CYP3A43 PLA2G2E CYP3A4 ALOX15 PLA2G2A CYP2C18 PLA2G10 PLA2G5 PLA2G3 CYP3A5 CYP2C9 PLA2G12B
CYP1A2 PLA2G2F PLA2G12A RDH14 PLA2G6 RDH13

Gene list: linoleic acid metabolism
The chemical reactions and pathways involving linoleic acid, an unsaturated omega-6 fatty acid that has the molecular formula C18H32O2. (Gene Ontology, GO_0043651)
Link: http://www.genome.jp/kegg/pathway/hsa/hsa00591.html
